EWSR1 human tf ARCHS4 coexpression
Homo sapiens, Enrichr library ARCHS4 TFs Coexp

Set type: genes whose expression correlates most with the named gene across public RNA-seq samples
Resource: http://amp.pharm.mssm.edu/archs4

Genes (299):
RNF40, FBXL19, EIF3B, BRD2, STRN4, XRCC6, ANP32A, ANAPC1, PCNX3, MBTPS1, DUS1L, CARM1, SYMPK, PES1, MTA2, SETD1A, SKIC2, CHTOP, NOP9, NUP210, SF3A2, U2AF2, SREBF2, INCENP, UBA1,
FUS, LDB1, CHTF18, UBAP2L, UBR4, BCOR, EIF4H, POLR2A, PRELID1, GLYR1, DHX37, TOMM40, DHX15, HNRNPC, FANCA, SEC16A, ATP13A1, ZNF598, ATXN2L, PSPC1, NSD2, RFWD3, MYBL2, DHX9, RRP1B,
PPP6R2, RNPS1, MACROH2A1, RCC2, RAVER1, SCAF4, SRRM2, KIFC1, CLUH, SMPD4, RBM14, KIF22, MKI67, NOP2, GTF2I, IFRD2, AATF, CNOT1, TATDN2, RNF220, PIP5K1A, USP5, TAOK2, TKT, USP19,
GIGYF1, SRRT, PRMT1, PSMD3, BLTP2, NOC2L, TAB1, SRSF9, SRCAP, SZRD1, SART1, HNRNPD, CIZ1, AUP1, PPP5C, ASXL1, RALY, SNRPA, SMC1A, RECQL4, KDM5C, CLASRP, HDAC1, SMG5, WASH5P,
YBX1, EIF3C, TRAF7, TFDP1, TELO2, DDX54, PRMT5, PSME3, TAF15, TTLL12, KMT2B, NOP14, ZNF512B, GANAB, SRSF1, RAB35, LIG1, HNRNPA2B1, SSRP1, TRABD, SENP3, PDCD11, DDX11, ACIN1, ATAD3A,
HNRNPL, HNRNPF, SF3B2, TUFM, TMEM259, NAP1L4, ZC3H7B, CNOT3, PRRC2A, CAD, HNRNPA3, NEURL4, MED12, PRPF8, CPSF7, GCN1, IPO4, PARP1, SNRNP200, POLE, INO80E, UBTF, E2F1, DIDO1, NSUN2,
HMGXB3, HNRNPK, SND1, SF3A1, C1QBP, UPF1, SFPQ, LMNB1, POLD1, CHAF1A, BOP1, PHB2, HDGF, SUPT6H, MCM3AP, NACC1, GTF2H4, DIAPH1, ARFGAP1, RANBP1, EDC4, ANAPC2, SMARCB1, RCC1, DHX38,
DNAJC11, TCOF1, SPINDOC, RHOT2, HNRNPU, MCM7, NONO, DDX39B, HNRNPUL1, SMARCD1, MDC1, DDX23, EIF3G, PRPF19, SF3B3, VARS1, MCM5, BAG6, SF3B4, HNRNPM, INTS1, AK2, KHSRP, NUP188, ARHGDIA,
PDIA3, CPSF1, NUDC, MCM4, HNRNPUL2-BSCL2, EEF1G, SAFB, EIF5A, HGS, SRSF5, WDR5, THOP1, SRSF2, RPS15A, NUP153, MCM2, GAK, PUF60, CFL1, CAPN15, HNRNPAB, POM121, KMT2D, H2AX, NELFCD,
NUP205, PPP6R1, SCAF1, ANKRD52, USP36, RP11-9L18.2, CABIN1, EIF4G1, CDC37, PBX2, LAS1L, GATAD2A, WDR6, NDOR1, MED24, CDK5RAP3, DDX42, PTBP1, CCNL2, MCM3, MCM6, ESPL1, NCAPD2, XAB2, CMTR1,
PRKCSH, TCF3, EEF2, SNRPB, CHERP, PLCG1, CHD4, HIRA, HCFC1, PFKL, MTA1, RBM12, MYBBP1A, DAZAP1, MAZ, CCAR2, DUS3L, SNRNP70, GTF3C1, BAX, AC007881.4, PFN1, STIP1, SF1, DCAF15,
LSM4, AKAP8L, PPAN, ERF, CHTF8, LMNB2, TRIM28, LENG8, HUWE1, TRRAP, SUPT5H, VCP, INPPL1, TIMELESS, RRP1, CAPRIN1, EMD, HNRNPA1, CCT7, RBM42, ZBTB12, SERBP1, TACC3, DOT1L
